AP-3 adaptor complex
Homo sapiens, Harmonizome dataset GO Cellular Component Annotations 2023

A heterotetrameric AP-type membrane coat adaptor complex that consists of beta3, delta, mu3 and sigma3 subunits and is found associated with endosomal membranes. AP-3 does not appear to associate with clathrin in all organisms. In at least humans, the AP-3 complex can be heterogeneric due to the existence of multiple subunit isoforms encoded by different genes (beta3A and beta3B, mu3A and mu3B, and sigma3A and sigma3B). (Gene Ontology, GO_0030123)

Link: http://amigo.geneontology.org/amigo/term/GO:0030123
Set type: cellular component
Association: gene-cellular component associations from curated gene annotations
Measurement: association by literature curation

Genes (7):
AP3B1, AP3B2, AP3D1, AP3M1, AP3M2, AP3S1, AP3S2
